Cul4A-RING E3 ubiquitin ligase complex
Gallus gallus, Gene Ontology annotations

A ubiquitin ligase complex in which a cullin from the Cul4A subfamily and a RING domain protein form the catalytic core; substrate specificity is conferred by an adaptor protein.

Identifier: GO:0031464
Synonyms: CDL4 complex; CRL4 complex; cullin-RING ligase 4A; DCX complex
Parent terms: is a Cul4-RING E3 ubiquitin ligase complex
Aspect: cellular component
Evidence codes: IBA biological aspect of ancestor; IEA electronic annotation; ISS sequence or structural similarity

Genes annotated directly (5):
- CUL4A (cullin 4A): part of, IBA; IEA
- DDB1 (damage specific DNA binding protein 1): part of, IEA; ISS
- CRBN (cereblon): part of, IBA; IEA; ISS
- ARIH1 (ariadne RBR E3 ubiquitin protein ligase 1): colocalizes with, IEA
- DTL (denticleless E3 ubiquitin protein ligase homolog): part of, IEA; ISS

Genes annotated directly: part of, IEA (9):
DET1, DCAF1, DCAF15, CDKN1B, WDTC1, RFWD2, TRPC4AP, GLMN, RBX1
